Gene set: mcm10
Organism: Homo sapiens
Source: Harmonizome dataset GeneRIF Biological Term Annotations
Set type: biological term
Association: gene-biological term associations from literature-supported statements describing functions of genes
Measurement: association by literature curation
minichromosome maintenance complex component 10. The protein encoded by this gene is one of the highly conserved mini-chromosome maintenance proteins (MCM) that are involved in the initiation of eukaryotic genome replication. The hexameric protein complex formed by MCM proteins is a key component of the pre-replication complex (pre-RC) and it may be involved in the formation of replication forks and in the recruitment of other DNA replication related proteins. This protein can interact with MCM2 and MCM6, as well as with the origin recognition protein ORC2. It is regulated by proteolysis and phosphorylation in a cell cycle-dependent manner. Studies of a similar protein in Xenopus suggest that the chromatin binding of this protein at the onset of DNA replication is after pre-RC assembly and before origin unwinding. Alternatively spliced transcript variants encoding distinct isoforms have been identified. [provided by RefSeq, Jul 2008] (NCBI Entrez Gene Database, 55388)

Genes (10):
RECQL4, POLA1, MCM2, SIRT1, TOPBP1, ZBTB38, WDHD1, MCM7, CDC45, MCM10
